# positive regulation of secretion by cell (GO:1903532)

Organism: Caenorhabditis elegans
Source: WormEnrichr library GO Biological Process GeneRIF Predicted zscore
Set type: genes predicted for the term from their co-expression with genes already linked to it

Genes (200):
aat-3 abts-3 ace-2 acy-3 aex-3 apa-2 atgp-1 B0198.3 bam-2 bug-1 C26D10.6 C34F6.10 camt-1 ccb-1 cdh-1 cfi-1 che-3 cla-1 cpna-5 ctbp-1 daf-4 daf-5 daf-8 ddr-1 ddr-2
dep-1 dgk-1 dgk-3 dgk-5 dip-2 dmsr-8 dnbp-1 dyn-1 dys-1 egl-10 egl-19 egl-2 egl-44 egl-8 exc-5 exc-7 F10E7.9 F10G8.8 F25F8.1 F26F12.3 F28C1.3 F28E10.1 F32B5.7 F33G12.6 fln-2
fmi-1 fmil-1 frm-3 frm-5.1 gap-1 gbb-1 gcy-22 gfrl-1 gogo-1 gpa-7 gpcp-1 grk-2 H10E21.5 H11E01.3 hda-4 hif-1 hlb-1 ida-1 ilcr-1 jac-1 jip-1 jnk-1 jph-1 K02A6.3 K05F1.6
K09F5.6 kcc-2 klc-2 klp-4 kpc-1 lad-2 ldb-1 lev-10 lfi-1 lgc-39 lin-14 lin-17 lin-2 lin-59 lrch-1 lrk-1 lrp-2 madd-2 magi-1 mapk-15 marc-5 max-1 mca-3 mgl-2 mig-38
mig-39 miz-1 mnk-1 mpz-1 mrp-1 nca-2 ncam-1 nep-11 nep-2 nep-21 nhr-119 nhr-88 nlr-1 nrx-1 olrn-1 pac-1 par-1 pde-4 pde-6 pitp-1 plc-1 plx-1 plx-2 pry-1 ptp-1
ptp-3 qui-1 rbc-1 rbf-1 rga-9 rgs-6 rhgf-1 rig-1 rig-3 rig-6 rimb-1 rpi-2 rpm-1 rpy-1 rsf-1 sad-1 set-16 shn-1 slo-1 sma-9 spc-1 spv-1 sup-37 syd-1 syd-2
syg-1 T13H5.1 T23F2.2 T28D6.4 tax-6 ten-1 toe-4 tol-1 tpa-1 trk-1 tub-2 twk-2 twk-39 unc-10 unc-103 unc-104 unc-14 unc-16 unc-2 unc-26 unc-31 unc-32 unc-33 unc-36 unc-41
unc-44 unc-49 unc-53 unc-64 unc-68 unc-70 unc-73 unc-79 unc-80 unc-83 unc-9 vab-10 vps-50 W03G11.4 wdfy-3 wdr-62 Y39G10AR.11 Y43F8C.3 Y54G2A.26 Y64G10A.7 zag-1 zfh-2 zfp-1 ZK287.1 zoo-1
